# establishment of protein localization to organelle

Organism: Macaca mulatta
Source: Gene Ontology annotations
Aspect: biological process
Evidence codes: IBA biological aspect of ancestor; IEA electronic annotation

The directed movement of a protein to a specific location on or in an organelle. Encompasses establishment of localization in the membrane or lumen of a membrane-bounded organelle.

Genes annotated directly: involved in, IEA (4):
TSPAN17 CSRP3 SAMM50 RAB11A

Genes annotated directly: involved in, IBA (4):
- LAMP1 (lysosomal associated membrane protein 1)
- LAMP3 (lysosomal associated membrane protein 3)
- CD68 (CD68 molecule)
- LAMP5 (lysosomal associated membrane protein family member 5)

Further genes annotated to more specific terms (222):
A0A5F8A0I8, ACD, AP3D1, AP4M1, APPL1, APPL2, ATF2, BAG6, BCL3, BCS1L, BRCA2, CBL, CHMP4B, CLU, COX18, CTCFL, DNAJC15, DNAJC19, DNLZ, E2F3, EDEM1, EIF4ENIF1, ELAVL1, EPS15, F7HB91,
FAM53A, FAM53B, FAM53C, GCC2, GET4, GGA3, GNPTAB, GOLPH3, GOLPH3L, GPN1, GPN3, GRPEL1, GRPEL2, H1-5, H9H2V1, H9H5Q1, HACL1, HEATR3, HERPUD1, HGS, HIKESHI, HSP90AA1, HSPA4, HSPA5, HSPA8,
IGF2R, IL10RA, IL33, IMP3, IPO11, IPO13, IPO4, IPO5, IPO7, IPO8, IPO9, KPNA1, KPNA2, KPNA3, KPNA4, KPNA5, KPNA6, KPNA7, KPNB1, LAMP2, LAPTM5, LOC717595, LONP2, LRSAM1, LRWD1,
M6PR, MACROH2A1, MACROH2A2, MAIP1, MAN1A1, MMP12, MOAP1, MON1A, MON1B, MON2, MTCH1, MTCH2, MTX2, MTX3, NABP2, NBR1, NEDD4, NEURL1B, NEURL3, NIPBL, NOTCH1, NPAP1, NPM1, NUP107, NUP133,
NUP153, NUP155, NUP160, NUP188, NUP214, NUP35, NUP50, NUP62, NUP85, NUP88, NUP93, NUP98, NUTF2, OXA1L, PARP1, PEX1, PEX10, PEX12, PEX13, PEX14, PEX16, PEX2, PEX26, PEX3, PEX5,
PEX5L, PEX6, PEX7, PHB2, PIK3R4, POM121C, POT1, PRICKLE1, PTPN23, PTTG1IP, RAB10, RAB3GAP1, RAB3GAP2, RAB7A, RAB8B, RAN, RANBP2, RANBP6, ROMO1, RPAIN, RUVBL2, SCARB2, SEC13, SEC61A1, SEC61B,
SEC61G, SEC62, SEC63, SGTA, SGTB, SIRT6, SMURF1, SNF8, SNUPN, SNX16, SORL1, SPCS1, SPCS2, SPCS3, SQSTM1, SRP14, SRP19, SRP54, SRP68, SRP72, SRP9, SRPRA, SRPRB, SSR3, STAM,
STAT3, STK3, STK4, TERT, TIMM17A, TIMM17B, TIMM21, TIMM23, TIMM44, TIMM50, TMCO6, TMEM126A, TNPO1, TNPO2, TNPO3, TOMM20, TOMM20L, TOMM22, TOMM34, TOMM40, TOMM40L, TOMM7, TOMM70, TPR, TRAF3IP2,
TRAM1, TRAM1L1, TRAM2, UBL4A, USP9X, VPS25, VPS28, VPS36, VPS37A, VPS37B, VPS37C, VPS37D, VPS41, VPS53, VPS54, VPS8, WBP2, ZDHHC15, ZFAND2B, ZFAND6, ZFYVE16, ZNF827

Identifier: GO:0072594
Synonyms: establishment of protein localisation to organelle
Parent terms: is a establishment of protein localization
Child terms with annotated genes: protein import into nucleus (72); protein transmembrane import into intracellular organelle (38); protein insertion into mitochondrial membrane (14); ubiquitin-dependent endocytosis (6); establishment of protein localization to chromosome (15); establishment of protein localization to endoplasmic reticulum (36); establishment of protein localization to peroxisome (18); establishment of protein localization to vacuole (39); protein targeting to Golgi apparatus (3)
